Organism: Escherichia coli K-12
Source: Gene Ontology annotations
Aspect: cellular component
Evidence codes: IBA biological aspect of ancestor

Genes annotated directly (1):
- rnhB (RNase HII): part of, IBA

GO term: ribonuclease H2 complex
A protein complex that possesses ribonuclease H activity, in which the catalytic subunit is a member of the RNase H2 (or HII) class. For example, in Saccharomyces the complex contains Rnh201p, Rnh202p and Rnh203p.
Identifier: GO:0032299
Synonyms: RNase H2 complex
Parent terms: is a intracellular protein-containing complex; is a catalytic complex
